Organism: Sus scrofa
Source: Gene Ontology annotations
Aspect: biological process
Evidence codes: IBA biological aspect of ancestor; IEA electronic annotation

Genes annotated directly (2):
- RAD51AP1 (RAD51 associated protein 1): involved in, IEA
- ZNF605 (zinc finger protein 605): involved in, IBA

GO term: positive regulation of reciprocal meiotic recombination
Any process that increases the frequency, rate or extent of recombination during meiosis. Reciprocal meiotic recombination is the cell cycle process in which double strand breaks are formed and repaired through a double Holliday junction intermediate.
Identifier: GO:0010845
Parent terms: is a regulation of reciprocal meiotic recombination; is a positive regulation of meiotic nuclear division; is a positive regulation of DNA recombination
Regulates: positively regulates reciprocal meiotic recombination
